cerebrovascular endothelium
Homo sapiens, Harmonizome dataset TISSUES Text-mining Tissue Protein Expression Evidence Scores

Set type: tissue
Association: protein-tissue associations from automated text-mining of biomedical literature
Measurement: association by text-mining

Genes (80):
- RCN2 (reticulocalbin 2)
- ICAM1 (intercellular adhesion molecule 1)
- VCAM1 (vascular cell adhesion molecule 1)
- TSPAN16 (tetraspanin 16)
- NOS3 (nitric oxide synthase 3)
- OCLN (occludin)
- SELE (selectin E)
- TAP1 (transporter 1, ATP binding cassette subfamily B member)
- VIL1 (villin 1)
- KLF11 (KLF transcription factor 11)
- F8 (coagulation factor VIII)
- IDE (insulin degrading enzyme)
- BEAN1 (brain expressed associated with NEDD4 1)
- AFM (afamin)
- TNF (tumor necrosis factor)
- EPHA1 (EPH receptor A1)
- TJP1 (tight junction protein 1)
- VWF (von Willebrand factor)
- DYNC1I2 (dynein cytoplasmic 1 intermediate chain 2)
- EDN1 (endothelin 1)
- JAM3 (junctional adhesion molecule 3)
- EPHA5 (EPH receptor A5)
- KNG1 (kininogen 1)
- HRG (histidine rich glycoprotein)
- EPHA7 (EPH receptor A7)
- EPHA3 (EPH receptor A3)
- ANXA1 (annexin A1)
- RAPGEF3 (Rap guanine nucleotide exchange factor 3)
- SEMA6C (semaphorin 6C)
- TXNDC9 (thioredoxin domain containing 9)
- ENTPD1 (ectonucleoside triphosphate diphosphohydrolase 1)
- CAV1 (caveolin 1)
- COPS5 (COP9 signalosome subunit 5)
- MBP (myelin basic protein)
- RNH1 (ribonuclease/angiogenin inhibitor 1)
- SLC7A5 (solute carrier family 7 member 5)
- NFE2L2 (NFE2 like bZIP transcription factor 2)
- POR (cytochrome p450 oxidoreductase)
- DLD (dihydrolipoamide dehydrogenase)
- RPS6KA5 (ribosomal protein S6 kinase A5)
- ACVRL1 (activin A receptor like type 1)
- IL1B (interleukin 1 beta)
- RAP1A (RAP1A, member of RAS oncogene family)
- ENDOG (endonuclease G)
- RARRES2 (retinoic acid receptor responder 2)
- SIK1 (salt inducible kinase 1)
- PLAT (plasminogen activator, tissue type)
- USF2 (upstream transcription factor 2, c-fos interacting)
- PLTP (phospholipid transfer protein)
- PHYH (phytanoyl-CoA 2-hydroxylase)
- CXCL1 (C-X-C motif chemokine ligand 1)
- HMOX1 (heme oxygenase 1)
- SOD2 (superoxide dismutase 2)
- IFNGR1 (interferon gamma receptor 1)
- AKT1 (AKT serine/threonine kinase 1)
- MYH9 (myosin heavy chain 9)
- EPHB4 (EPH receptor B4)
- CASP3 (caspase 3)
- MME (membrane metalloendopeptidase)
- EPHB2 (EPH receptor B2)
- EEF1A1P6 (eukaryotic translation elongation factor 1 alpha 1 pseudogene 6)
- CSN3 (casein kappa)
- CDH5 (cadherin 5)
- VCL (vinculin)
- PROCR (protein C receptor)
- THBD (thrombomodulin)
- ITGA4 (integrin subunit alpha 4)
- ATP7A (ATPase copper transporting alpha)
- IL1A (interleukin 1 alpha)
- EPHA4 (EPH receptor A4)
- CIITA (class II major histocompatibility complex transactivator)
- RBPJ (recombination signal binding protein for immunoglobulin kappa J region)
- OLR1 (oxidized low density lipoprotein receptor 1)
- RAC2 (Rac family small GTPase 2)
- CSF1 (colony stimulating factor 1)
- DIABLO (diablo IAP-binding mitochondrial protein)
- MX1 (MX dynamin like GTPase 1)
- SLC35A2 (solute carrier family 35 member A2)
- BEND3 (BEN domain containing 3)
- CCR1 (C-C motif chemokine receptor 1)
